Organism: Bos taurus
Source: Gene Ontology annotations
Aspect: biological process
Evidence codes: IEA electronic annotation

Genes annotated directly (1):
- GRHL2 (grainyhead like transcription factor 2): involved in, IEA

Further genes annotated to more specific terms (1):
NFIB

GO term: lung epithelial cell differentiation
The process in which a relatively unspecialized cell acquires specialized features of an epithelial cell that contributes to the epithelium of the lung.
Identifier: GO:0060487
Parent terms: is a epithelial cell differentiation; is a lung cell differentiation; part of lung epithelium development
Child terms with annotated genes: club cell differentiation (1); type I pneumocyte differentiation (1); type II pneumocyte differentiation (1); lung ciliated cell differentiation (1)
